mismatch repair complex
Homo sapiens, Harmonizome dataset GO Cellular Component Annotations 2015

Any complex formed of proteins that act in mismatch repair. (Gene Ontology, GO_0032300)

Link: http://amigo.geneontology.org/amigo/term/GO:0032300
Set type: cellular component

Genes (10):
- MLH1 (mutL homolog 1)
- MLH3 (mutL homolog 3)
- MSH2 (mutS homolog 2)
- MSH3 (mutS homolog 3)
- MSH4 (mutS homolog 4)
- MSH5 (mutS homolog 5)
- MSH6 (mutS homolog 6)
- PMS1 (PMS1 homolog 1, mismatch repair system component)
- PMS2 (PMS1 homolog 2, mismatch repair system component)
- WRN (WRN RecQ like helicase)
